regulation of cytokine production involved in immune response
Macaca mulatta, Gene Ontology annotations

Any process that modulates the frequency, rate, or extent of cytokine production that contributes to an immune response.

Identifier: GO:0002718
Parent terms: is a regulation of cytokine production; is a regulation of production of molecular mediator of immune response
Regulates: regulates cytokine production involved in immune response
Child terms with annotated genes: negative regulation of cytokine production involved in immune response (17); positive regulation of cytokine production involved in immune response (48); regulation of T cell cytokine production (27); regulation of natural killer cell cytokine production (5); regulation of dendritic cell cytokine production (8); regulation of macrophage cytokine production (9); regulation of mast cell cytokine production (2)
Aspect: biological process
Evidence codes: IBA biological aspect of ancestor; IEA electronic annotation

Genes annotated directly (2):
- PKP3 (plakophilin 3): involved in, IEA
- TRIL (TLR4 interactor with leucine rich repeats): involved in, IBA; IEA

Further genes annotated to more specific terms (66):
- LAPTM5 (lysosomal protein transmembrane 5)
- CLEC7A (C-type lectin domain containing 7A)
- IRAK3 (interleukin 1 receptor associated kinase 3)
- TICAM1 (TIR domain containing adaptor molecule 1)
- DENND1B (DENN domain containing 1B)
- CD81 (CD81 molecule)
- NOD2 (nucleotide binding oligomerization domain containing 2)
- FZD5 (frizzled class receptor 5)
- CD160 (CD160 molecule)
- IL1B (interleukin 1 beta)
- DHX36 (DEAH-box helicase 36)
- DDX21 (DExD-box helicase 21)
- CD226 (CD226 molecule)
- DDX1 (DEAD-box helicase 1)
- SIRT1 (sirtuin 1)
- KIT (KIT proto-oncogene, receptor tyrosine kinase)
- TNF (tumor necrosis factor)
- F2RL1 (F2R like trypsin receptor 1)
- TBX21 (T-box transcription factor 21)
- TGFB2 (transforming growth factor beta 2)
- MAMU-F (major histocompatibility complex, class I, F)
- IL10 (interleukin 10)
- SPHK2 (sphingosine kinase 2)
- B2M (beta-2-microglobulin)
- TNFRSF14 (TNF receptor superfamily member 14)
- ARG1 (arginase 1)
- FOXP3 (forkhead box P3)
- LACC1 (laccase domain containing 1)
- WNT5A (Wnt family member 5A)
- CD74 (CD74 molecule)
- CCR2 (C-C motif chemokine receptor 2)
- TRAF6 (TNF receptor associated factor 6)
- CLNK (cytokine dependent hematopoietic cell linker)
- IL4 (interleukin 4)
- FFAR2 (free fatty acid receptor 2)
- NLRP3 (NLR family pyrin domain containing 3)
- RSAD2 (radical S-adenosyl methionine domain containing 2)
- IL1R1 (interleukin 1 receptor type 1)
- APOA1 (apolipoprotein A1)
- SMAD7 (SMAD family member 7)
- INAVA (innate immunity activator)
- TNFRSF1B (TNF receptor superfamily member 1B)
- IL18R1 (interleukin 18 receptor 1)
- SEMA7A (semaphorin 7A)
- TGFB3 (transforming growth factor beta 3)
- MAMU-E (major histocompatibility complex, class I, E)
- BST2 (bone marrow stromal cell antigen 2)
- IFNB1 (interferon beta 1)
- TGFB1 (transforming growth factor beta 1)
- PRKCZ (protein kinase C zeta)
- PLCG2 (phospholipase C gamma 2)
- HK1 (hexokinase 1)
- NR4A3 (nuclear receptor subfamily 4 group A member 3)
- HFE (homeostatic iron regulator)
- CD7 (CD7 molecule)
- TRPM4 (transient receptor potential cation channel subfamily M member 4)
- LILRB1 (leukocyte immunoglobulin like receptor B1)
- MAP3K7 (mitogen-activated protein kinase kinase kinase 7)
- IRF5 (interferon regulatory factor 5)
- TRAF2 (TNF receptor associated factor 2)
- LOC708732 (free fatty acid receptor 3)
- IL18 (interleukin 18)
- APOA2 (apolipoprotein A2)
- MALT1 (MALT1 paracaspase)
- TRIM6 (tripartite motif containing 6)
- SCIMP (SLP adaptor and CSK interacting membrane protein)
